Transcription factor: LIN28A (lin-28 RNA binding posttranscriptional regulator A)
Species: Homo sapiens
Database: ChEA3 tissue library, lymphatic
Content: genes co-expressed with the factor in samples of this tissue

Co-expressed genes (300):
AC073065.3 ACTG1P9 IGHVII-30-43 ATG10 RP1-102G20.2 RP5-837J1.1 GOLGA6L1 RPL21P135 HMGB1P12 RP11-1099M24.7 ZNF90 CARM1LP RP11-820K3.2 RP11-208P4.1 RP11-331G2.6 RP1-182O16.1 NACA4P PCMTD1P2 AC108039.1 NPM1P8 RP11-42O15.2 PTMAP2 YWHAQP7 AIMP1P1 ZFAND6P1
RIOK3P1 UBE2HP1 HMGB1P39 RP11-344H11.5 AL928654.7 AGPS-DT RP11-691N7.6 RP11-777B9.4 RP11-512F24.1 FSCN3 DEGS2 TARDBPP1 SNX6P1 CCDC122 RBM22P2 RPL7P54 RPS15AP25 CTC-260F20.3 HSPD1P1 PCDHGA10 UBBP3 AC009502.1 RPS19 AC019109.1 RP11-566K19.12
MTND2P12 LRRFIP1P1 CTD-2550O8.5 RP11-809N15.3 HSP90AB6P BSND VPS35P1 RP3-476K8.4 RP11-153I24.5 RP11-392C20.1 RPLP1P11 THAP12P2 RP11-229P13.2 SEPTIN7P7 AC012454.4 C1DP2 RP1-3E10.2 GFRAL RP11-310N16.1 HMGB1P21 DSE TCEA1P3 CFAP107 B3GNT6 RP4-775C13.1
CNOT6LP1 PPP1R2P5 ENSAP1 ARMC10 H3-5 AL354828.1 C2orf80 HSPD1P8 RP11-265D20.1 AC005795.1 HSPD1P3 RP13-93L13.2 TERB1 HNRNPKP3 AC110926.4 AC005363.9 AC092638.2 RP11-123M21.2 RP11-744D14.1 RPL10P1 HYPK RPL21P75 RPL34 RP11-270M14.1 VDAC1P2
SERBP1P3 PMCHL1 OPHN1 RP3-339A18.3 IAPP RP3-340H11.2 RP11-543E8.2 ZNF556 SERBP1P6 LRRC57 BRD7P5 XXBAC-BCX105G6.12 RPS23P7 RP3-510O8.3 RAD9A BNIP3P37 RP11-339B9.1 MTATP6P14 CTD-2014N11.1 RPL39L DDTL AP000568.2 MGC2752 RP11-574M7.2 RPS6P20
TMCO5B HNRNPA1P46 LDHBP1 PSMC1P8 CTC-661I16.2 PIN4P1 ORC6 RP11-473P24.2 GS1-393G12.13 RP11-542E6.3 SPINK9 TMEM266 MPLKIP AP000619.6 ATAD3C BEND2 CFAP97D1 CTC-539A10.7 RP11-503N18.5 FRG2 CACNG2 SLC52A1 CDV3P1 RP11-666O2.5 IGBP1P5
CHST5 MTND4P30 RP11-163E9.1 POU5F1B GDPGP1 HMGB3P11 RP11-147K6.2 RP11-486A14.1 RP5-836E8.1 AC010886.2 FAM133DP PABPC3 LRTOMT MOG RP11-346I3.2 RHBG SEPTIN7P5 AC016712.1 SAG MKRN9P TSPAN10 RP4-570O12.2 RPL36A-HNRNPH2 C12orf43 IL4
FAM110D RP11-209M4.1 MTFMT DIRAS2 CNNM2 APOOL DNAJC17 NANOGP10 COPS7B BCL2L15 NEUROD1 CDHR4 RP11-49K24.6 RP11-864N7.2 CHCHD3P1 CMB9-22P13.1 HSD17B13 SOSTDC1 RP3-417G15.1 MMACHC RIPPLY3 NPAP1P3 RP11-444B24.2 P2RX5-TAX1BP3 RPS2P45
RP11-382D8.5 CNDP1 AC006026.9 RPS4XP20 UBE2Q2P10 TRIM16L CREG2 LRAT RP11-2J18.1 FBXW10 RP11-1084J3.1 RPS3AP35 TRIM60 SPATA31C1 NUCKS1P1 C2orf81 RP11-359H3.1 UBXN11 BFSP2 RPS7P15 ACTBL2 SLC25A21 RPSAP25 MPIG6B ZBTB8B
KGD4 RPL21P66 PRR13P5 SLC29A4 RP13-210D15.1 CYP3A43 H2AC25 MICOS10-NBL1 CTD-2122P11.1 BOLA2 KCNA7 MS4A10 AC092569.2 RP11-451M19.2 RP1-34L19.1 RNASEK-C17orf49 RPSAP28 FBXO36 CHCHD3P3 CTC-479C5.12 RBMX2P3 RPS8P6 RPL13AP6 RP11-343B5.1 RP11-87C12.2
TTC19 AC004019.10 C2orf68 RPS27AP3 KRTAP7-1 WBP11P1 IGHVII-44-3 RP11-51C14.1 GPR12 FRRS1L RP11-52I18.1 SETP1 OPRD1 TSLIG1 SLC35E3 CTC-559E9.2 RP11-54D18.2 LRRD1 MRPS17P1 PTMAP5 NUCLEOLINP2 DDX50P1 DLEC1 AC009967.3 NIFKP6
RPL21P132 RP5-1158E12.2 ATP1B4 PRR13P4 CRX RP11-804H8.5 BCL2L14 IZUMO1 ST18 ABHD1 LRRC37A7P ZNF90P2 DISP2 RP5-961K14.2 ZNF554 RPS20P22 HAP1 GTF2IRD2 RP3-406A7.3 TSLIG3C UQCRHL TCF23 CKS1BP5 FMC1 ZNF570
